Pathway: 3-methylglutaconic aciduria type 1 pathway
Species: Rattus norvegicus
Database: Rat Genome Database Pathway Ontology annotations
Description: A rare autosomal recessive condition resulting from alterations in leucine metabolism.
Identifier: PW:0002274
Synonyms: 3-methylglutaconyl-CoA hydratase deficiency pathway; 3MG-CoA hydratase deficiency pathway; MGA1 pathway; MGA type I pathway; type I 3-Methylglutaconic aciduria disease pathway; type I 3-Methylglutaconic aciduria pathway
Parent terms: is a inborn error of metabolism pathway
Evidence codes: ISO sequence orthology

Genes annotated directly: ISO from SMPDB (30):
- Abat (4-aminobutyrate aminotransferase)
- Acaa2 (acetyl-CoA acyltransferase 2)
- Acad8 (acyl-CoA dehydrogenase family, member 8)
- Acadm (acyl-CoA dehydrogenase medium chain)
- Acads (acyl-CoA dehydrogenase short chain)
- Acadsb (acyl-CoA dehydrogenase, short/branched chain)
- Acat1 (acetyl-CoA acetyltransferase 1)
- Aldh2 (aldehyde dehydrogenase 2 family member)
- Aldh6a1 (aldehyde dehydrogenase 6 family, member A1)
- Aox1 (aldehyde oxidase 1)
- Auh (AU RNA binding methylglutaconyl-CoA hydratase)
- Bcat1 (branched chain amino acid transaminase 1)
- Bckdha (branched chain keto acid dehydrogenase E1 subunit alpha)
- Bckdhb (branched chain keto acid dehydrogenase E1 subunit beta)
- Dbt (dihydrolipoamide branched chain transacylase E2)
- Dld (dihydrolipoamide dehydrogenase)
- Echs1 (enoyl-CoA hydratase, short chain 1)
- Hibadh (3-hydroxyisobutyrate dehydrogenase)
- Hibch (3-hydroxyisobutyryl-CoA hydrolase)
- Hmgcl (3-hydroxy-3-methylglutaryl-CoA lyase)
- Hmgcs2 (3-hydroxy-3-methylglutaryl-CoA synthase 2)
- Hsd17b10 (hydroxysteroid (17-beta) dehydrogenase 10)
- Ivd (isovaleryl-CoA dehydrogenase)
- Mccc1 (methylcrotonyl-CoA carboxylase subunit 1)
- Mccc2 (methylcrotonyl-CoA carboxylase subunit 2)
- Mcee (methylmalonyl CoA epimerase)
- Mmut (methylmalonyl-CoA mutase)
- Oxct1 (3-oxoacid CoA transferase 1)
- Pcca (propionyl-CoA carboxylase subunit alpha)
- Pccb (propionyl-CoA carboxylase subunit beta)
